# decreased cellular FPP level

Organism: Schizosaccharomyces pombe
Source: PomBase single-locus phenotype annotations

A cell phenotype observed in the vegetative growth phase of the life cycle in which the amount of all-trans-farnesyl diphosphate (FPP) measured in a cell is lower than normal.

Genes whose perturbation gives this phenotype (1):
- hmg1 (3-hydroxy-3-methylglutaryl-CoA reductase Hmg1): hmg1-1 (partial_amino_acid_deletion, Not assayed or wild type, Substance quantification) PMID:23145048

Identifier: FYPO:0002322
Synonyms: decreased cellular 2-trans,6-trans-farnesyl diphosphate level; decreased cellular FPP level during vegetative growth; reduced cellular FPP level
Parent terms: is a decreased level of substance in cell during vegetative growth
